Set: cardiolipin metabolic process
Species: Homo sapiens
Database: Harmonizome dataset GO Biological Process Annotations 2023
Description: The chemical reactions and pathways involving cardiolipin, 1,3-bis(3-phosphatidyl)glycerol. (Gene Ontology, GO_0032048)
Link: http://amigo.geneontology.org/amigo/term/GO_0032048
Set type: biological process
Association: gene-biological process associations from curated gene annotations
Measurement: association by literature curation

Genes (13):
- PTPMT1 (protein tyrosine phosphatase mitochondrial 1)
- PLSCR3 (phospholipid scramblase 3)
- CRLS1 (cardiolipin synthase 1)
- HADHA (hydroxyacyl-CoA dehydrogenase trifunctional multienzyme complex subunit alpha)
- LCLAT1 (lysocardiolipin acyltransferase 1)
- TAFAZZIN (tafazzin, phospholipid-lysophospholipid transacylase)
- PLA2G6 (phospholipase A2 group VI)
- THEM5 (thioesterase superfamily member 5)
- SLC27A1 (solute carrier family 27 member 1)
- PGS1 (phosphatidylglycerophosphate synthase 1)
- TAMM41 (TAM41 mitochondrial translocator assembly and maintenance homolog)
- PNPLA8 (patatin like domain 8, phospholipase A2)
- PLA2G5 (phospholipase A2 group V)
